Organism: Homo sapiens
Source: Harmonizome dataset TargetScan Predicted Nonconserved microRNA Targets
Set type: microRNA
Association: target gene-microRNA associations predicted using nonconserved miRNA seed sequences
Measurement: association by computational motif search

Genes (179):
EOLA2, CDHR1, OOEP, COL4A1, AGA, PTCD3, NAE1, CCDC83, PLAG1, LAMP3, NSMCE3, ARMC10, OSCAR, TMEM100, EFCAB5, MGAT4A, SNRPD1, IFT74, RFK, ANXA11, PEX12, ATAD5, ZSCAN9, LAMP2, LOC554223,
LOC100130451, SEL1L3, SPCS3, SKIL, IL20, EOLA1, MRPS25, LY86, SYTL4, LIMS4, CCDC80, ARCN1, MFAP3L, LIMS3, PPT1, ABI3, GLTP, CDC25C, ZNF317, ECHDC1, ADA2, CYP2S1, NARS1, PISD, LPAR4,
INCENP, SLC45A2, PLS1, WDR20, GSTCD, MYOM3, ABCF2, CNTN3, FZD10, SLC18A1, TMEM139, WNT4, FOXN1, LINC03042, PURG, ESYT1, LYNX1, GALC, IL36RN, USH2A, ZNF559-ZNF177, PDK3, WDR83OS, ZNF705D, ZNF705A,
IHH, FGF2, ZNF177, GFAP, YRDC, TTC33, MPDZ, UBE2Q1, NDST3, ENTREP2, ALDH1A3, B3GNT3, ATP5MC3, MTAP, AHSA1, PDLIM3, PIK3IP1, KIF4B, BNIP1, DNAJC24, SLC39A8, ZFP91, GDAP2, SECISBP2, LYPLAL1,
SYT10, HSPA8, TBC1D8B, TSEN2, LDHA, RIC1, RIMKLB, TBC1D22A, VOPP1, ARMCX1, FECH, ZNHIT6, SLC9B2, DCAF17, C5orf47, ELP3, CHRNB2, EXT2, SCRN1, PHKA1, TNFSF10, FAM32A, MAMDC2, NAPEPLD, ERCC6,
ATP4B, CDK5RAP1, DYNC1LI2, KIF2C, TM9SF4, POLR3F, CYB561A3, DPH5, SLC11A2, ZDHHC23, SEC14L4, PCM1, GNAT1, CCDC181, MEFV, MTRNR2L6, ZC3H13, PPP2R1B, TFPI2, SFXN2, TIGAR, ABHD5, CYB561D1, GRPR, CWC15,
AKIRIN1, TMPRSS15, SNRPB2, CNNM3, CALML4, GPR171, LSM11, THRB, ZKSCAN8, FUBP1, KIAA0319L, RBM12, GLT1D1, CMTM4, TVP23C, SARM1, JPT2, NLRX1, NHLRC2, ARHGAP28, TCIM, SRSF10, DMAC1, AREL1, DMTF1,
ARF3, DKC1, APOC3, LRRC57

Set: hsa-miR-4524
Link: http://www.targetscan.org/cgi-bin/targetscan/vert_70/targetscan.cgi?mirg=hsa-miR-4524
